# Hrd1p ubiquitin ligase ERAD-L complex

Organism: Saccharomyces cerevisiae S288C
Source: Gene Ontology annotations
Aspect: cellular component
Evidence codes: IDA direct assay; IPI physical interaction

A multiprotein complex that recognizes and ubiquitinates proteins with misfolded luminal domains during ER-associated protein degradation (ERAD). In S. cerevisiae, this complex contains the ubiquitin ligase Hrd1p.

Genes annotated directly (10):
- UFD1 (polyubiquitin-binding protein UFD1): part of, IDA PMID:16873065; IDA PMID:16873066
- NPL4 (nuclear protein localization protein 4): part of, IDA PMID:16873065; IDA PMID:16873066
- CUE1 (Cue1p): part of, IDA PMID:16873066
- HRD1 (E3 ubiquitin-protein ligase HRD1): part of, IDA PMID:16873066
- UBC7 (E2 ubiquitin-conjugating protein UBC7): part of, IDA PMID:16873065; IDA PMID:16873066
- CDC48 (AAA family ATPase CDC48): part of, IDA PMID:16873065; IDA PMID:16873066
- UBX2 (Ubx2p): part of, IDA PMID:16873065; IDA PMID:16873066
- DER1 (derlin): part of, IDA PMID:16873066
- HRD3 (ubiquitin ligase complex subunit HRD3): part of, IDA PMID:16873066
- YOS9 (Yos9p): part of, IPI with HRD3 PMID:16873066

Identifier: GO:0000839
Parent terms: is a Hrd1p ubiquitin ligase complex
